Factor: MYCL (MYCL proto-oncogene, bHLH transcription factor)
Species: Homo sapiens
Database: ChIP-Atlas target genes
Method: ChIP-seq peaks within 1 kb of the transcription start site, averaged over public experiments; at most 1,000 genes are listed

Genes ranked by mean peak score (641):
MTRNR2L2, BRWD1, MTRNR2L8, BMP8A, SRSF6, YARS1, S100PBP, IFT38, NME1-NME2, NME1, SNRPD1, ZMPSTE24, SNX5, MGME1, GPN3, FAM216A, COQ9, CIAPIN1, MRPL3, BAGE4, BAGE3, BAGE, PINX1, TRIT1, RAE1,
RLF, IARS1, DDX42, CCDC47, BMP8B, RPL5, HNRNPUL1, PRKAR1B, MXD1, KICS2, RRS1, TARS1, G6PC3, DYM, TMEM184A, SPRYD4, RNF186, RBM3, YTHDF2, PAPOLA, MCM7, AP4M1, METTL1, EEF1AKMT3, DUS3L,
SCFD2, SMAP2, EIF2S1, ATP6V1D, SNRPE, SIGMAR1, GTF3C2, BRIX1, TMA16, C1orf198, GABPB1, NUCLEOLIN, HECTD1, ZCCHC7, RRAGC, RPL11, CCDC124, MYCL, NOL7, ZNF202, HEMK2, NECAP2, DKC1, GAR1, SECISBP2,
RIF1, ENOSF1, SLC6A15, TSLIG1, RBBP4, PMS2, AIMP2, AGPAT5, NFYC, EIF3E, SCAND1, MRPL40, HIRA, NCBP2AS2, NCBP2, PRPF6, FAM227B, DTWD1, LONP1, CATSPERD, FASTKD4, GOT2, RCL1, NPM1, CCDC59,
ZNF518A, RNPS1, NOP58, E2F5, SNRPB, NDUFAF6, CCNE2, NOL8, L3HYPDH, JKAMP, HSPA9, CENPP, XRN2, DPH5, ATP5F1A, KLHL21, XPOT, CDC7, PBRM1, GNL3, RPS15A, NAA25, THOC5, LRRC8B, SRSF7,
SRSF11, CREBZF, KLF16, FAM20B, RAD52, TRMT6, RCOR3, MCM8, HPS5, GTF2H1, WDR4, ATIC, PSME3, ZKSCAN2, UCHL3, COMMD6, RPS8, EEF1AKMT4-ECE2, EEF1AKMT4, ALG3, UBQLN4, UBE2Q1, RITA1, LAMTOR2, DDX54,
ITGB3BP, EFCAB7, GOLGA8A, PPAT, PAICS, NFE2L2, AEN, PUS1, ENO1, KMT2D, SLC35E2B, HDHD5, DNAAF2, ANAPC10, ABCE1, UBA52, MFSD2A, SRSF10, RPP25, MTR, NDUFS5, MRPL42, C15orf61, ADCK1, YBX1,
HNRNPR, ANAPC7, IPO4, UQCC4, SLC7A1, PTP4A2, IMPACT, TOMM20, USPL1, HMGB1, PET117, KAT14, IPO13, HES4, HERPUD1, ZNF783, ZFP69, RPS23, PRDM15, ATP6AP1L, AKR1A1, ZZZ3, KDSR, SRD5A3, EXO5,
PLAC8, NOP14, GRK4, SERBP1, RPL21, GTF3C6, SMCHD1, LARP1, DHDDS, DENR, URI1, SELENOH, NOL10, ANKRD18A, TOLLIP, GTF3A, TMEM168, RSBN1L, PCBP2, MAT2A, ZC3H15, MANEAL, C19orf12, TMEM248, ZNF410,
URGCP, UBE2D4, RPS4X, NRAS, GPT2, ZNF684, KEAP1, UFM1, TAF4B, ANGEL1, EXOSC5, CYCS, CHERP, BCKDHA, SLC25A51, RPL18A, MYCBP, CNTRL, C5, NSUN4, MRPS33, LTV1, UGT8, CAP1, ZNF814,
AFG2B, RPL17-C18orf32, RPL17, GATM, TRUB2, PPP1R15B, PA2G4, COQ4, TATDN3, SYDE2, PIK3R3, NSL1, KCNAB2, CDCA7L, AKIRIN1, TRAPPC8, LENG9, JOSD2, ING5, ARK2N, TRIM44, REPIN1, ABCB6, ZBTB40, NLE1,
MSL2, MRTO4, EMC1, CCDC107, BZW2, ANKMY2, PDAP1, PAK1IP1, C6orf52, BUD31, FAF1, TXN, RNF6, FAM133B, RPL35, PPIA, PLK3, NACA, EXOSC3, CELF1, ARPC5L, UBAP2L, SFPQ, PEMT, H2BC26,
H2AC25, CLTA, LTAP1, WTAP, SOD2, SLC35F2, RNF121, LOC100133315, IPO7, ZFP69B, IFI27L1, DDX24, CCDC86, VEZT, TMEM222, HSPH1, FGD6, EIF2S2, COA7, CDK4, SH2B1, TXNDC5, PUM2, PCNP, LRCH1,
CSTF3, ZNF496, UBE2D3, TDRD3, SUPT16H, SPIN3, SLC44A1, RNMT, RAD50, LRP6, GTF3C4, MIMS1, EXOSC6, DDX31, CNBP, B4GALT3, ZNHIT6, ZNF497, CDC50B, TDG, PPRC1, PIGW, MYO19, MTIF3, EPCAM,
ZNF143, TFPT, SPRED1, PTCD3, PRPF31, POLR1A, NFE2L1, ICA1, EIF1AD, BANF1, UBAP2, PPP4R3B, NSMAF, CLTC, TBC1D4, GDI2, CDCA7, ADSL, YRDC, UCK2, THOC1, OXTR, SLC33A2, COX18, C1orf122,
UQCC6, SNRPF, PUM3, NUP42, DDOST, ARL14EP, RPL9, RNF138, RBM25, LIAS, HSPE1-MOB4, HSPE1, HSPD1, DMAC1, ANKRD18B, TUBA8, RPL22, RIDA, POP1, NME2, MKRN3, TTC33, RPS29, PPIL1, POLR3D,
NR0B2, MC1R, LZTR1, LRR1, GLRX5, CCNL1, TFAP4, RPL30, NME7, MRPS18B, FAM156B, FAM156A, ELP1, BLZF1, ABITRAM, UFSP1, PRADC1, KANSL2, CCT7, VPS18, RIOK1, RGCC, NOLC1, NDUFAF5, LAPTM4B,
KDM3A, JPH1, ESF1, CAGE1, XPO4, SCFD1, OXCT1, METTL21A, LACC1, GARS1, CTPS1, CIPC, CCDC122, ZFP91, ZFP64, SRP72, RPL23A, PNN, PCID2, CUL4A, TXNDC9, RRP1, MRPL20, EIF5B, CHMP5,
BAG1, ZNF787, TRPC4AP, RFX3, RCC1, PRKAG2, KCMF1, FIP1L1, DERL3, AVPR1A, ALX1, ZNF75A, TIGD7, RPL36, PSMD9, HPD, EIF2B3, CCDC126, CBR3, C15orf40, TADA1, SLC7A5, RPS15, PUM1, PIMREG,
PHLPP1, NUDT15, MRPL48, CASC3, TRA2B, SUGP2, PGAP4, PAFAH2, HEYL, EEF1AKMT1, BOD1, ARMC6, ZNF532, UBE2QL1, STAMBPL1, SNRNP70, SLC24A1, REXO5, PHC2, PEBP1, INTS14, GTF2IRD2, GART, ERI2, ELAC1,
BTF3L4, BCAT1, ATXN2, ANKRD40, ANKRD10, ABCC4, WDR12, TSEN2, NPAT, MRPS28, FBXO4, CARF, ATM, WDPCP, URB1, TOMM5, THAP5, PCNA, MDH1, DNAJB9, CAD, UBFD1, SPRYD7, PPAN-P2RY11, PPAN,
MIS18BP1, EARS2, CCT2, TBL1X, PPIE, POLR1B, PHB1, NUP62, IL4I1, CACYBP, ATF5, ANAPC1, TM9SF4, ERCC1, ADNP, SELENOT, EXD2, ZNF565, ZNF146, SPHK2, RPL18, DNAH14, DHX15, DCAF4, ZNF606,
SOX6, SKA3, RPL10, PRKDC, MRPL57, MCM4, LUC7L3, DNAJA2, C11orf58, SMAD2, DHPS, ATAD2, ZNF558, YWHAG, UBR4, UBE2S, HNRNPM, FBXL5, ELP3, YLPM1, TBC1D30, RPS27L, AKAP9, YWHAE, TYMSOS,
TYMS, TTC8, TPCN1, SRCAP, LOC730183, KTI12, DRC10, ARF6, VWA8, SLC3A2, SCMH1, POLE3, MBTPS1, HSBP1, C9orf43, ZNF407, MDM2, AKAP11, USP1, UCKL1, SLC16A1, SIDT1, NUDCD3, NEFL, COMMD1,
CCT4, CCNG2, CAAP1, ARID1A, TRIM27, PALB2, DCTN5, TTC3, PSMC4, PIGP, LRP2BP, ANKRD37, RSL1D1, PGM2L1, LRRC40, STYXL1, PPIH, POLR3E, NUP153, MAX, UQCRH, LRRC41, SS18, RTF1, RMI1,
NUP58, HNRNPK, HNRNPA2B1, MARCHF6, CDKN2A, WBP4, PVR, MEX3C, ELF1, ZNF74, OSGEP, B3GALNT2, APEX1, PRELID3A, PPP1R3E, EEF1E1
